ZNF2 (zinc finger protein 2)
Homo sapiens, ChEA3, Enrichr query co-occurrence library

Content: the 300 genes that most often appear with the factor in gene lists submitted for enrichment analysis

Co-occurring genes (299):
NCOA3, EGR1, POLR1B, CHD6, HHAT, PXDN, CELSR1, FOS, BHLHE40, HOOK2, MRTFA, LRIG1, ATF3, CTDSP2, PDPK1, POLR1G, PRNP, TXNIP, PKN1, KLF10, PTP4A3, MELTF, FOSL2, HOOK1, NR4A2,
MAFB, PLPPR3, HECA, CDKN1A, PIGU, BTG2, SMIM29, DDIT4, FEM1C, MLF2, GNPDA1, PFKFB3, ID3, TSC22D3, TINAGL1, FANCA, CIRBP, CCNG2, PIK3R1, RHOB, CPA4, DUSP6, MXI1, SGK3, DLEC1,
SERPINB8, POPDC1, SGK1, VSIG2, COLEC11, AURKB, YPEL2, PGF, KLF6, NFIL3, EPRS1, CACNA1A, ARRDC4, PRKCSH, ITM2C, SMAD7, ID2, RORA, PDE4D, NDRG1, FMO4, DHX8, DDR2, RGS2, EGR2,
FADS1, PDE4DIP, NFIA, ITGA6, OSER1, ARRDC3, KLF4, NAPSA, TOB1, NR4A1, BCL2L11, CCND2, DNPEP, JUN, PITRM1, TSC22D1, NEDD4L, ERRFI1, GADD45G, GADD45B, IVNS1ABP, CHD7, DPYSL2, CITED2, SOX4,
TNS1, NIBAN1, KLF9, IRF1, PMEPA1, GDF15, STAT3, MDM4, RHOU, SESN1, PHLDA1, IFIT2, LCOR, JUNB, ABCA1, LPAR1, CDK6, FZD9, KLF2, EGLN3, CPOX, TLE4, RBM38, RND3, ZFP36L1,
DUSP12, SLC40A1, FGFR1, FLNB, ZEB2, KRCC1, ZFP90, IRF2BP2, ID1, CCND1, DUSP4, GPT2, ARID5B, BCL11A, KLHL24, SLC2A1, THBS1, PTCH1, CALCOCO1, ATP1B1, FOSB, H1-2, ZFP36L2, EEF2K, BBS10,
BMF, CHEK2, HOOK3, IER2, PCDHB16, FKBP5, ETV5, EFNA2, IRS1, ACVR2A, ZFHX3, KBTBD7, FBXO32, INSIG1, MRPS7, PROS1, RGL1, CDCA7, ETS1, PLK2, TRIB1, GATD3, GPAM, BCL3, NABP1,
ZFP36, ZSCAN2, SMAD3, GDPD1, ENPP5, SPRY2, SLC19A2, ATP2B4, LMNA, BACH2, TRAF3, TFDP2, CSRNP1, TNFAIP3, ETV1, JDP2, NFKBIZ, SPRED2, SPATS2L, PBX1, IER5, HEY1, ST3GAL5, FOXO3, TRPS1,
BCL6, KDM6B, MEIS2, SOCS2, ZKSCAN3, LGALSL, NR4A3, MEIS1, PIK3IP1, ATXN1, CBX7, FRAT2, FN1, STAT1, NPPC, RERE, ZNF436, UBC, MKNK2, CPM, ZBTB4, ANGPTL4, CEP68, SIK1, EPHA4,
FHL2, TENT5C, KIF1B, ZSCAN22, MRPS12, GAS7, ST3GAL1, IER3, SERPINE2, CD82, ZFHX4, PDE4B, DHRS3, ZFP30, NR1D1, HFE, PLCB4, RBL1, CEBPB, ZNF3, KLF13, E2F7, ARL4C, JARID2, NELL2,
PARD6B, APBB2, VGLL4, MAF, PRDM1, NFIC, PGAP3, TRIB2, NR1D2, TNRC6B, VEGFA, ADRB2, CREBRF, NR3C1, LPIN1, RGS18, GADD45A, ZNF235, SERTAD1, ZHX2, GPR155, MEF2D, AHNAK, KIF14, DDOST,
MN1, ENO2, ADM, LDLR, PRICKLE1, CSRNP2, ADAMTS1, ARHGAP12, HBEGF, CCN2, AFF3, DUSP10, GLUL, MRPL41, IFT70B, CHAC1, RREB1, ETS2, ARHGAP26, POLI, SULF2, BCAR3, TGFBR3, TRIM68
